# Nucleoside Transmembrane Transporter Activity (GO:0005337)

Organism: Homo sapiens
Source: Enrichr library GO Molecular Function 2026
Set type: genes annotated to a Gene Ontology molecular function
Resource: http://www.geneontology.org/

Genes (9):
- SLC22A1 (solute carrier family 22 member 1)
- SLC22A2 (solute carrier family 22 member 2)
- SLC28A1 (solute carrier family 28 member 1)
- SLC28A2 (solute carrier family 28 member 2)
- SLC28A3 (solute carrier family 28 member 3)
- SLC29A1 (solute carrier family 29 member 1 (Augustine blood group))
- SLC29A2 (solute carrier family 29 member 2)
- SLC29A3 (solute carrier family 29 member 3)
- SLC29A4 (solute carrier family 29 member 4)
